Signature: Leukemia_Walker06_341genes
Species: Homo sapiens
Database: GeneSigDB
Description: Table S2. Transcripts in large regions of LOH with differential expression between groups with/without LOH or amplification
Tissue: Leukemia
Study organism: Human
Platform: affy_U133Plus2
Source paper: PMID 16705090, TableS21

Genes (320):
ABCD3, ABRACL, AC068353.1, AC092327.1, ADAM28, ADCY7, ADGRG6, ADGRL2, AHCYL1, AHI1, AIG1, AKAP12, ALDH9A1, ALG5, AMY1A, ANGEL2, ANGPT2, ANKRD10, APRT, ARF1, ARHGAP30, ARPC5, ARV1, ASAH1, ATF6,
B4GALT3, BBS2, BCAR3, BCL10, BIN3, BLK, BNIP3L, BPNT1, C1orf21, C1orf53, C6orf120, CACYBP, CAMSAP2, CCAR2, CCDC18, CCDC25, CCN2, CCNA1, CCT3, CD46, CD48, CDC14A, CDC73, CDH15, CEP43,
CERS2, CETP, CHD9, CHRM3, CHTOP, CIAPIN1, CLN5, CMTM3, CMTM4, CNIH4, CNOT7, COA6, COG8, COPA, COX20, COX4I1, CPAP, CRISPLD2, CRYL1, CSGALNACT1, CTSS, CYB5B, CYLD, DAOA, DAP3,
DCPH1, DCTN6, DDX19B, DDX28, DEDD, DEF8, DHRS12, DLEU1, DNAJB4, DNAJC15, DNTTIP2, DPEP2, DPM3, DR1, DUS2, EBPL, EEF1AKMT1, EEIG2, EGLN1, ELAPOR1, ENSA, ENTPD4, ESD, ESRP2, EVI5,
FBXO25, FBXO31, FCRL2, FDFT1, FHIP2B, FHOD1, FLAD1, FNTA, FTO, FUBP1, GABARAPL2, GBP2, GCLM, GGACT, GINM1, GLG1, GLMN, GLRX2, GNPAT, GOT2, GPALPP1, GPC6, GSR, GSTM1, GSTM2,
GTF2F2, GTF2H5, GTF3A, GUK1, H2AC19, H2AC25, HAX1, HBS1L, HEBP2, HGSNAT, HIPK1, HS2ST1, HSD17B7, HSF4, ILF2, INTS10, INTS9, IPO5, IST1, JMJD4, KARS1, KATNA1, KCNA3, KCNC4, KIAA0513,
KIF13B, KLHL1, LAMTOR2, LEPROTL1, LINC00467, LMO4, LPCAT2, LRIG2, LRP11, LRRC8C, LTAP1, LY9, LYPLAL1, MAP7, MDM4, MGST3, MINDY1, MIPEP, MOXD1, MPZL1, MRPL24, MRPS14, MRPS31, MSRA, MTARC2,
MTF2, MTIF3, MTUS1, MTX1, MYCBP2, N4BP2L1, NBEA, NBPF11, NDUFS2, NEK3, NFATC3, NLRC5, NOL3, NTPCR, NUDT15, NUDT7, NUP58, PCM1, PDCD2, PERP, PEX19, PFDN2, PHACTR2, PHF11, PHKB,
PIGC, PLPP5, PNOC, POLR1D, POLR2C, POLR3C, POMP, PPIAL4C, PPM1J, PPP1R15B, PPP2CB, PPP2R2A, PPP3CC, PRDX6, PRPF38B, PSEN2, PSMB4, PSMD4, PSME3IP1, PTBP2, PTPN22, R3HCC1, RAB4A, RABGAP1L, RABIF,
RASSF5, RBM34, RBM8A, RCOR3, RHOBTB2, RIPOR1, RNASEH2B, RNF166, RNPEP, RP11-352D3.2, RPL13, RSBN1, RSPH3, RSPRY1, RWDD3, SAP18, SARAF, SARS1, SCNM1, SDHC, SETD6, SF3B4, SFT2D2, SLAIN1, SLC16A1,
SLC25A37, SLC30A1, SLC30A7, SLC35A3, SLC39A1, SLC71A1, SLC7A6OS, SNAP47, SNAPIN, SNRPE, SNX9, SOD2, SORT1, SPART, SRP9, SSX2IP, STC1, STK24, STX7, STXBP5, SUGT1, SUSD4, TAGAP, TCF25, TCP1,
TDRD3, TENT4B, TERF2, TERF2IP, TFB1M, TIPRL, TK2, TLCD4, TMCO1, TMED5, TMEM167B, TNFRSF10A, TNFRSF10B, TNFRSF10D, TNKS, TOMM20, TPP2, TRIM11, TRIM33, TRMT13, TSC22D1, TSEN15, TSNAXIP1, TTLL7, TXNL4B,
UBE2G1, UCHL3, UCK2, UFM1, UTP4, VAMP4, VPS35, VPS37A, VPS4A, VTA1, VWA8, WDR47, WWOX, WWP2, ZDHHC2, ZMYM5, ZNF124, ZNF395, ZNF644, ZNF672
